Organism: Mus musculus
Source: miEAA, GO Annotations indirect mature

microRNAs (6):
mmu-miR-1194, mmu-miR-1195, mmu-miR-1298-5p, mmu-miR-3089-5p, mmu-miR-590-3p, mmu-miR-669b-5p

microRNA set: viral mRNA export from host cell nucleus (GO:0046784)
